Sinonovacula constricta: curated Gene Ontology annotations
Source: UniProt-GOA
Evidence codes: ISS sequence or structural similarity

protein homodimerization activity (molecular function, GO:0042803)
- A7UMC0 (Tropomyosin): enables, ISS

regulation of muscle contraction (biological process, GO:0006937)
- A7UMC0: involved in, ISS
